Cell type: Endothelial cell, Lymph, Lung Cancer
Species: Mus musculus
Database: CellMarker 2.0
Cell Ontology: CL:0000115
Papers: Picturing of the Lung Tumor Cellular Composition by Multispectral Flow Cytometry. Frontiers in immunology 2022 (PMID 35145525)
Tissue: Lymph
Condition: Lung Cancer

Marker genes (2):
- Pecam1 (platelet/endothelial cell adhesion molecule 1): experiment (PMID 35145525)
- Thy1 (thymus cell antigen 1, theta): reported as CD90; experiment (PMID 35145525)
